Relations of Homo sapiens SCARNA1 in curated interaction databases, through Pathway Commons

SCARNA1 interacts with SMN1 (BioGRID) [PMID 30165668]; SMN2 (BioGRID) [PMID 30165668].